Gene set: tail bud
Species: Danio rerio
Database: FishEnrichr library Anatomy GeneRIF Predicted zscore
Set type: genes predicted for the term from their co-expression with genes already linked to it

Genes (40):
- itga5 (integrin subunit alpha 5)
- ruvbl1 (RuvB-like AAA ATPase 1)
- ccnd1 (cyclin D1)
- etv4 (ETS variant transcription factor 4)
- vrtn (vertebrae development associated)
- fbl (fibrillarin rRNA 2'-O-methyltransferase)
- tdgf1 (teratocarcinoma-derived growth factor 1)
- wnt8-2 (protein Wnt-8a ORF2)
- sox11b (SRY-box transcription factor 11b)
- fzd7b (frizzled class receptor 7b)
- pou5f3 (POU domain, class 5, transcription factor 3)
- smarca4a (SWI/SNF related BAF chromatin remodeling complex subunit ATPase 4a)
- rbmx (RNA binding motif protein X-linked)
- amotl2a (angiomotin like 2a)
- snai1a (snail family zinc finger 1a)
- yap1 (Yes1 associated transcriptional regulator)
- ddx39ab (DExD-box helicase 39Ab)
- her7 (hairy and enhancer of split related-7)
- fgfr1a (fibroblast growth factor receptor 1a)
- fgf3 (fibroblast growth factor 3)
- metap2b (methionyl aminopeptidase 2b)
- apela (apelin receptor early endogenous ligand)
- ehd1b (EH domain containing 1b)
- sall4 (spalt-like transcription factor 4)
- bmp2b (bone morphogenetic protein 2b)
- sae1 (SUMO1 activating enzyme subunit 1)
- dvl2 (dishevelled segment polarity protein 2)
- slc2a10 (solute carrier family 2 member 10)
- tp53 (tumor protein p53)
- gpc4 (glypican 4)
- mych (myelocytomatosis oncogene homolog)
- smo (smoothened, frizzled class receptor)
- wnt5b (wingless-type MMTV integration site family, member 5b)
- prp
- ddx27 (DEAD-box helicase 27)
- dld (deltaD)
- tbx16 (T-box transcription factor 16)
- rac1a (Rac family small GTPase 1a)
- hdac1 (histone deacetylase 1)
- wls (Wnt ligand secretion mediator)
